microRNA set: negative regulation of myeloid leukocyte differentiation
Species: Homo sapiens
Database: miEAA, miRPathDB GO Biological process mature

microRNAs (13):
hsa-miR-200a-3p, hsa-miR-21-5p, hsa-miR-221-3p, hsa-miR-223-3p, hsa-miR-27a-3p, hsa-miR-29a-3p, hsa-miR-29b-3p, hsa-miR-34a-3p, hsa-miR-34b-5p, hsa-miR-378a-3p, hsa-miR-486-5p, hsa-miR-5006-5p, hsa-miR-92a-1-5p
